PARP1/2/TNKS1/2-IN-1
Homo sapiens, Probes & Drugs

Targets (8):
- PARP1 (poly(ADP-ribose) polymerase 1): biochemical pActivity 9.6
- PARP10 (poly(ADP-ribose) polymerase family member 10): biochemical pActivity 6.85
- PARP12 (poly(ADP-ribose) polymerase family member 12): biochemical pActivity 6.43
- PARP14 (poly(ADP-ribose) polymerase family member 14): biochemical pActivity 5.86
- PARP2 (poly(ADP-ribose) polymerase 2): biochemical pActivity 8.92
- TIPARP (TCDD inducible poly(ADP-ribose) polymerase): biochemical pActivity 7.82
- TNKS (tankyrase): biochemical pActivity 7.87
- TNKS2 (tankyrase 2): biochemical pActivity 8.38
